Disease: intellectual developmental disorder, X-linked, syndromic 14
Species: Homo sapiens
Database: GenCC gene-disease validity submissions
Identifier: MONDO:0010398

Genes (1):
- UPF3B (UPF3B regulator of nonsense mediated mRNA decay): moderate (x-linked, Ambry Genetics); strong (x-linked, Labcorp Genetics (formerly Invitae)) PMID:17704778 PMID:19238151; definitive (x-linked, G2P) PMID:17704778; strong (x-linked, PanelApp Australia) PMID:17704778 PMID:19377476
